Organism: Homo sapiens
Source: miEAA, miRPathDB GO Biological process mature

microRNAs (27):
- hsa-miR-205-5p
- hsa-miR-126-3p
- hsa-miR-29c-3p
- hsa-miR-143-3p
- hsa-miR-429
- hsa-miR-30a-5p
- hsa-miR-29a-3p
- hsa-miR-33b-5p
- hsa-miR-582-5p
- hsa-miR-378a-3p
- hsa-miR-223-3p
- hsa-miR-200c-3p
- hsa-miR-200a-3p
- hsa-miR-34c-5p
- hsa-miR-221-3p
- hsa-miR-34a-5p
- hsa-miR-148a-3p
- hsa-miR-451a
- hsa-miR-101-3p
- hsa-miR-214-3p
- hsa-miR-16-2-3p
- hsa-miR-29b-3p
- hsa-miR-195-3p
- hsa-miR-200b-3p
- hsa-miR-495-3p
- hsa-miR-125a-5p
- hsa-miR-125b-5p

microRNA set: protein localization to mitochondrion
